Organism: Macaca mulatta
Source: Gene Ontology annotations
Aspect: molecular function
Evidence codes: IBA biological aspect of ancestor; IEA electronic annotation

Genes annotated directly (4):
- ALOX12: enables, IBA; IEA
- ALOX12B: enables, IBA; IEA
- ALOX15: enables, IBA; IEA
- LOC713683: enables, IEA

GO term: arachidonate 12(S)-lipoxygenase activity
Catalysis of the reaction: arachidonate + O2 = (5Z,8Z,10E,12S,14Z)-12-hydroperoxyicosa-5,8,10,14-tetraenoate.
Identifier: GO:0004052
Parent terms: is a oxidoreductase activity, acting on single donors with incorporation of molecular oxygen, incorporation of two atoms of oxygen
